PEX10 (Homo sapiens): relations recorded in curated interaction databases

PEX10 interacts with ATP2A1 (BioGRID) [PMID 33961781]; CGRRF1 (IntAct/BioGRID) [PMID 22493164]; CLCN2 (IntAct/BioGRID) [PMID 26496610]; EIF2B5 (BioGRID) [PMID 33961781]; FTL (BioGRID) [PMID 33961781]; HDAC1 (IntAct/BioGRID) [PMID 26496610]; HNRNPD (BioGRID) [PMID 15231747]; LDLRAD1 (BioGRID) [PMID 33961781]; LIG4 (BioGRID) [PMID 22990118]; MARCHF5 (BioGRID) [PMID 34747980]; MKRN3 (IntAct/BioGRID) [PMID 22493164]; PCGF6 (IntAct/BioGRID) [PMID 22493164]; PEX12 (BIND/BioGRID/HPRD) [PMID 10562279, 10837480, 12096124]; PEX14 (IntAct/BioGRID) [PMID 21525035]; PEX19 (BIND/IntAct/BioGRID/HPRD) [PMID 10704444, 11390669, 12096124]; PEX2 (BioGRID/HPRD) [PMID 10837480]; PEX5 (BioGRID/HPRD) [PMID 10837480, 22002062, 30378028]; PHKG2 (IntAct/BioGRID) [PMID 26496610]; PIPSL (BioGRID) [PMID 33961781]; SAAL1 (BioGRID) [PMID 33961781]; SCN3B (IntAct/BioGRID) [PMID 28514442, 33961781]; TRIM25 (BioGRID) [PMID 29117863]; TTYH1 (BioGRID) [PMID 33961781]; UBC (IntAct) [PMID 26496610]; UBE2I (IntAct/BioGRID) [PMID 19549727].
PEX10 is in a complex with PEX12 (IntAct) [PMID 14681455, 24662292]; PEX2 (IntAct) [PMID 14681455, 24662292].